BCL7C (Homo sapiens): relations recorded in curated interaction databases

BCL7C interacts with ACTA2 (IntAct/BioGRID) [PMID 28514442]; ACTB (IntAct/BioGRID) [PMID 18809673, 28514442, 35271311]; ACTBL2 (IntAct/BioGRID) [PMID 28514442, 33961781]; ACTC1 (IntAct/BioGRID) [PMID 24981860]; ACTG1 (BioGRID) [PMID 35271311]; ACTL6A (IntAct/BioGRID) [PMID 18809673, 24981860, 28514442, 33961781]; ACTL6B (IntAct/BioGRID) [PMID 28514442, 33961781]; ACTR10 (IntAct/BioGRID) [PMID 28514442]; ACTR5 (IntAct/BioGRID) [PMID 28514442]; ACTR8 (IntAct/BioGRID) [PMID 28514442]; APP (BioGRID) [PMID 21832049]; AR (BioGRID) [PMID 33640491]; ARID1A (IntAct/BioGRID) [PMID 18809673, 24981860, 26344197, 28514442, 33961781, 34591612]; ARID1B (IntAct/BioGRID) [PMID 24981860, 26344197, 28514442, 33961781]; ARID2 (IntAct/BioGRID) [PMID 18809673, 24981860, 28514442, 33961781]; ARPC2 (IntAct/BioGRID) [PMID 24981860]; ARPC4 (IntAct/BioGRID) [PMID 24981860]; ATXN3 (IntAct/BioGRID) [PMID 26496610]; BANF1 (BioGRID) [PMID 19759913]; BCL7A (IntAct/BioGRID) [PMID 24981860, 28514442, 33961781]; BCL7B (IntAct/BioGRID) [PMID 24981860, 28514442, 33961781]; BICRA (IntAct/BioGRID) [PMID 24981860, 28514442, 33961781]; BICRAL (IntAct/BioGRID) [PMID 28514442, 33961781]; BRD2 (BioGRID) [PMID 31753913]; BRD3 (BioGRID) [PMID 30554943].
BCL7C interacts with BRD7 (IntAct/BioGRID) [PMID 18809673, 24981860, 28514442, 33961781]; BRD9 (IntAct/BioGRID) [PMID 24981860, 28514442, 33961781]; CAP1 (IntAct/BioGRID) [PMID 28514442, 33961781]; CAP2 (IntAct/BioGRID) [PMID 28514442, 33961781]; CIZ1 (IntAct/BioGRID) [PMID 28514442, 33961781]; CNTNAP4 (IntAct/BioGRID) [PMID 24981860]; CUL4A (BioGRID) [PMID 30945288]; DNM1L (IntAct) [PMID 30914652]; DPF1 (IntAct/BioGRID) [PMID 24981860, 28514442, 33961781]; DPF2 (IntAct/BioGRID) [PMID 18809673, 24981860, 26186194, 26344197, 28514442, 33961781]; DPF3 (IntAct/BioGRID) [PMID 24981860, 26186194, 28514442, 33961781]; ELF5 (IntAct/BioGRID) [PMID 35140242]; EPAS1 (BioGRID) [PMID 23275444]; ERG (IntAct/BioGRID) [PMID 35140242]; ETS1 (IntAct/BioGRID) [PMID 35140242]; EZH2 (BioGRID) [PMID 27634302]; FBXO30 (IntAct/BioGRID) [PMID 28514442]; FOS (IntAct/BioGRID) [PMID 35140242]; FOXI1 (IntAct/BioGRID) [PMID 35140242]; G3BP1 (IntAct/BioGRID) [PMID 26496610]; GATA2 (IntAct/BioGRID) [PMID 35140242]; GATA3 (IntAct/BioGRID) [PMID 35140242]; GPRC6A (BioGRID) [PMID 26496610]; GSN (IntAct/BioGRID) [PMID 28514442, 33961781]; H2BC10 (BioGRID) [PMID 34079125].
BCL7C interacts with H2BC4 (BioGRID) [PMID 34079125]; H2BC6 (BioGRID) [PMID 34079125]; H2BC7 (BioGRID) [PMID 34079125]; H2BC8 (BioGRID) [PMID 34079125]; H3-3A (BioGRID) [PMID 36089195]; H3-3B (BioGRID) [PMID 36089195]; HIF1AN (IntAct) [PMID 29426014]; HNF1B (IntAct/BioGRID) [PMID 35140242]; HNF4A (IntAct/BioGRID) [PMID 35140242]; INO80 (IntAct/BioGRID) [PMID 28514442, 33961781]; INO80B (IntAct/BioGRID) [PMID 28514442]; INO80C (IntAct/BioGRID) [PMID 28514442]; INTS14 (IntAct/BioGRID) [PMID 28514442, 33961781]; IRF1 (IntAct/BioGRID) [PMID 35140242]; KPNA2 (IntAct/BioGRID) [PMID 24981860, 33961781]; LHX1 (IntAct/BioGRID) [PMID 35140242]; LHX4 (IntAct/BioGRID) [PMID 35140242]; LIMA1 (IntAct/BioGRID) [PMID 28514442]; MAD2L1 (IntAct/BioGRID) [PMID 26496610]; MYC (BioGRID) [PMID 35013218]; MYCN (BioGRID) [PMID 35013218]; MYO1B (IntAct/BioGRID) [PMID 28514442]; MYOD1 (IntAct/BioGRID) [PMID 35140242]; NEIL3 (IntAct/BioGRID) [PMID 26496610]; NFIA (IntAct/BioGRID) [PMID 35140242].
BCL7C interacts with NFIB (IntAct/BioGRID) [PMID 35140242]; NFIC (IntAct/BioGRID) [PMID 35140242]; NFIX (IntAct/BioGRID) [PMID 35140242]; NFRKB (IntAct/BioGRID) [PMID 28514442]; NSD3 (BioGRID) [PMID 21555454]; PARP1 (BioGRID) [PMID 35271311]; PAX6 (IntAct/BioGRID) [PMID 35140242]; PAX7 (IntAct/BioGRID) [PMID 35140242]; PAX8 (IntAct/BioGRID) [PMID 35140242]; PBRM1 (IntAct/BioGRID) [PMID 24981860, 28514442, 33961781]; PHACTR2 (IntAct/BioGRID) [PMID 28514442, 33961781]; PHACTR4 (IntAct/BioGRID) [PMID 28514442, 33961781]; PHF10 (IntAct/BioGRID) [PMID 24981860, 28514442, 33961781]; PTBP3 (IntAct) [PMID 22575643]; SCIN (IntAct/BioGRID) [PMID 28514442]; SMARCA2 (IntAct/BioGRID) [PMID 24981860, 26344197, 28514442, 31753913, 33961781]; SMARCA4 (IntAct/BioGRID) [PMID 18809673, 24981860, 26344197, 28514442, 31043422, 33961781]; SMARCB1 (IntAct/BioGRID) [PMID 18809673, 24981860, 26344197, 28514442, 30108113, 31759698 and 1 more]; SMARCC1 (IntAct/BioGRID) [PMID 18809673, 24981860, 26344197, 28514442, 33961781]; SMARCC2 (IntAct/BioGRID) [PMID 24981860, 26344197, 28514442, 33961781]; SMARCD1 (IntAct/BioGRID) [PMID 18809673, 24981860, 26186194, 26344197, 28514442, 33961781]; SMARCD2 (IntAct/BioGRID) [PMID 24981860, 26344197, 28514442, 33961781]; SMARCD3 (IntAct/BioGRID) [PMID 24981860, 26344197, 28514442, 33961781]; SMARCE1 (IntAct/BioGRID) [PMID 18809673, 24981860, 26344197, 28514442, 33961781]; SNW1 (IntAct/BioGRID) [PMID 20467437].
BCL7C interacts with SOX2 (IntAct/BioGRID) [PMID 35140242]; SOX9 (IntAct/BioGRID) [PMID 35140242]; SP7 (IntAct/BioGRID) [PMID 35140242]; SPIRE1 (IntAct/BioGRID) [PMID 28514442, 33961781]; SPIRE2 (BioGRID) [PMID 33961781]; SPRTN (IntAct/BioGRID) [PMID 26496610]; SS18 (IntAct/BioGRID) [PMID 24981860, 26186194, 26344197, 28514442, 33961781]; SS18L1 (IntAct/BioGRID) [PMID 24981860, 33961781]; SSX2 (BioGRID) [PMID 24981860, 26186194, 26344197, 28514442, 33961781]; SSX2B (BioGRID) [PMID 24981860, 26186194, 26344197, 28514442, 33961781]; STK11IP (IntAct/BioGRID) [PMID 24981860, 28514442]; TBR1 (IntAct/BioGRID) [PMID 35140242]; TBXT (IntAct/BioGRID) [PMID 35140242]; TEAD1 (IntAct/BioGRID) [PMID 35140242]; TERF2IP (BioGRID) [PMID 34079125]; TIMM13 (IntAct/BioGRID) [PMID 26496610]; TLX1 (IntAct/BioGRID) [PMID 35140242]; TRIM27 (BioGRID) [PMID 33961781]; TWF1 (IntAct/BioGRID) [PMID 28514442]; TWF2 (IntAct/BioGRID) [PMID 28514442, 33961781]; WDR54 (IntAct/BioGRID) [PMID 28514442, 33961781].
BCL7C is in a complex with ACTB (IntAct) [PMID 9843504, 9845365, 10884406, 11073988, 11790558, 12620226 and 7 more]; ACTL6A (IntAct) [PMID 9843504, 9845365, 10884406, 11073988, 11790558, 12620226 and 7 more]; ACTL6B (IntAct) [PMID 9843504, 11790558, 12620226, 14681455, 23644491, 28408647 and 3 more]; ARID1A (IntAct) [PMID 9843504, 9845365, 10884406, 11073988, 11790558, 12620226 and 4 more]; BCL7A (IntAct) [PMID 9843504, 9845365, 10884406, 11073988, 11790558, 12620226 and 7 more]; BCL7B (IntAct) [PMID 9843504, 9845365, 10884406, 11073988, 11790558, 12620226 and 7 more]; BICRA (IntAct) [PMID 9843504, 11790558, 12620226, 14681455, 23644491, 28408647 and 3 more]; BICRAL (IntAct) [PMID 9843504, 11790558, 12620226, 14681455, 23644491, 28408647 and 3 more]; BRD9 (IntAct) [PMID 9843504, 11790558, 12620226, 14681455, 23644491, 28408647 and 3 more]; DPF2 (IntAct) [PMID 9843504, 9845365, 10884406, 11073988, 11790558, 12620226 and 4 more]; PHF10 (IntAct) [PMID 9843504, 9845365, 10884406, 11073988, 11790558, 12620226 and 4 more]; SMARCA2 (IntAct) [PMID 9843504, 11790558, 12620226, 14681455, 23644491, 28408647 and 3 more]; SMARCA4 (IntAct) [PMID 9843504, 9845365, 10884406, 11073988, 11790558, 12620226 and 7 more]; SMARCB1 (IntAct) [PMID 9843504, 9845365, 10884406, 11073988, 11790558, 12620226 and 4 more]; SMARCC1 (IntAct) [PMID 9843504, 9845365, 10884406, 11073988, 11790558, 12620226 and 7 more]; SMARCD1 (IntAct) [PMID 9843504, 9845365, 10884406, 11073988, 11790558, 12620226 and 7 more]; SMARCE1 (IntAct) [PMID 9843504, 9845365, 10884406, 11073988, 11790558, 12620226 and 4 more]; SS18 (IntAct) [PMID 9843504, 11790558, 12620226, 14681455, 23644491, 28408647 and 3 more].